Organism: Homo sapiens
Source: Harmonizome dataset DisGeNET Gene-Disease Associations
Set type: disease
Association: gene-disease associations curated from genetic association studies
Measurement: genetic association by data aggregation from genome-wide association and other genetic association studies

Genes (14):
- UCP3 (uncoupling protein 3)
- CLDN16 (claudin 16)
- ANO1 (anoctamin 1)
- RAG2 (recombination activating 2)
- TNF (tumor necrosis factor)
- EGF (epidermal growth factor)
- FGF23 (fibroblast growth factor 23)
- ENPP1 (ectonucleotide pyrophosphatase/phosphodiesterase 1)
- NFATC2 (nuclear factor of activated T cells 2)
- MAP2K7 (mitogen-activated protein kinase kinase 7)
- NAAA (N-acylethanolamine acid amidase)
- DOCK11 (dedicator of cytokinesis 11)
- EEF1A1 (eukaryotic translation elongation factor 1 alpha 1)
- EEF1A2 (eukaryotic translation elongation factor 1 alpha 2)

Gene set: Wasting
Link: https://www.disgenet.org/browser/0/1/0/C0235394
